Compound: RIMCAZOLE
Species: Homo sapiens
Database: DGIdb

Targets (6):
- CYP1A2 (cytochrome P450 family 1 subfamily A member 2): DTC
- CYP2C19 (cytochrome P450 family 2 subfamily C member 19): DTC
- CYP2C9 (cytochrome P450 family 2 subfamily C member 9): DTC
- CYP3A4 (cytochrome P450 family 3 subfamily A member 4): DTC
- SIGMAR1 (sigma receptor chaperone 1): TdgClinicalTrial
- TP53 (tumor protein p53): DTC
